Phenotype: decreased intragenic meiotic recombination
Species: Schizosaccharomyces pombe
Database: PomBase single-locus phenotype annotations
Description: A cellular process phenotype in which the occurrence of intragenic meiotic recombination is decreased. Intragenic meiotic recombination can result in gene conversion events.
Identifier: FYPO:0003179
Synonyms: decreased meiotic intragenic recombination; reduced intragenic meiotic recombination
Parent terms: is a decreased meiotic recombination

Genes whose perturbation gives this phenotype (43):
- mek1 (meiosis-specific serine/threonine protein kinase): mek1-KD (amino_acid_mutation, Not assayed or wild type, Other) PMID:21084840; mek1delta (deletion, Other) PMID:20123974; mek1delta (deletion, Other) PMID:21084840; 2 more
- rec14 (Ski complex WD repeat subunit Ski8): rec14-cdk-total (amino_acid_mutation, Not assayed or wild type, reporter gene assay) PMID:30640914; rec14-cdk-site1 (amino_acid_mutation, Not assayed or wild type, reporter gene assay) PMID:30640914; rec14-cdk-site1,2 (amino_acid_mutation, Not assayed or wild type, reporter gene assay) PMID:30640914
- rec27 (meiotic recombination protein Rec27): rec27delta (deletion, cell growth assay) PMID:16303567; rec27delta (deletion, reporter gene assay) PMID:28469148; rec27-238 (amino_acid_mutation, Not assayed or wild type, reporter gene assay) PMID:28469148; 4 more
- rec6 (meiotic recombination protein Rec6): rec6delta (deletion, cell growth assay) PMID:8005432; rec6-103 (unknown, Not assayed or wild type, cell growth assay) PMID:2806887
- sfr1 (DNA recombination mediator Sfr1): sfr1delta (deletion, reporter gene assay) PMID:25414342
- bqt2 (bouquet formation protein Bqt2): bqt2delta (deletion, cell growth assay) PMID:16303567
- rqh1 (RecQ type DNA helicase Rqh1): rqh1delta (deletion, reporter gene assay) PMID:25414342; rec9-104 (unknown, Not assayed or wild type, cell growth assay) PMID:2806887
- spo5 (meiotic RNA-binding protein 1): spo5-F341A,F427A (amino_acid_mutation, Not assayed or wild type, cell growth assay) PMID:16896214
- rec12 (DNA topoisomerase type II (DSB-forming) Rec12/Spo11): rec12-Y98F (amino_acid_mutation, Not assayed or wild type, reporter gene assay) PMID:10882124; rec12delta (deletion, cell growth assay) PMID:8005432
- pat1 (serine/threonine protein kinase Ran1/Pat1): pat1-114 (amino_acid_mutation, Not assayed or wild type, Other) PMID:1878997
- swi5 (protein Swi5): swi5-39 (partial_amino_acid_deletion, Not assayed or wild type, Other) PMID:15238514
- rdh54 (ATP-dependent DNA translocase Rdh54): rdh54-70%-deleted (other, Not assayed or wild type, Other) PMID:21084840; rdh54-K241R (amino_acid_mutation, Not assayed or wild type, Other) PMID:21084840
- rec7 (meiotic recombination protein Rec7): rec7-102 (unknown, Not assayed or wild type, cell growth assay) PMID:2806887
- mde2 (protein Mde2): mde2delta (deletion, Other) PMID:16169489
- rti1 (DNA repair and recombination protein): rti1delta (deletion, Other) PMID:11104907
- rdl1 (RAD51D-like protein 1): rdl1delta (deletion, reporter gene assay) PMID:25414342
- rec10 (meiotic recombination protein Rec10): rec10-216 (amino_acid_mutation, Not assayed or wild type, reporter gene assay) PMID:28469148; rec10-116 (partial_amino_acid_deletion, Not assayed or wild type, reporter gene assay) PMID:28469148; rec10-155::LEU2 (disruption, Not assayed or wild type, reporter gene assay) PMID:28469148; 7 more
- mcp7 (protein Mcp7): mcp7delta (deletion, Other) PMID:15210864
- meu13 (TBPIP family protein): meu13delta (deletion, cell growth assay) PMID:11447128; meu13delta (deletion, Other) PMID:15210864
- rad17 (RFC-like checkpoint protein Rad17): rad17delta (deletion, Other) PMID:15210864
- cig1 (G1/S-specific B-type cyclin Cig1): cig1delta (deletion, reporter gene assay) PMID:30640914
- mug20 (protein mug20): mug20delta (deletion, reporter gene assay) PMID:28469148; mug20-250 (amino_acid_mutation, Not assayed or wild type, reporter gene assay) PMID:28469148; mug20-251 (amino_acid_mutation, Not assayed or wild type, reporter gene assay) PMID:28469148
- cig2 (G1/S-specific B-type cyclin Cig2): cig2delta (deletion, reporter gene assay) PMID:30640914
- ctp1 (CtIP family endonuclease): ctp1-1 (amino_acid_mutation, Not assayed or wild type, Other) PMID:26130711; ctp1-17 (amino_acid_mutation, Not assayed or wild type, Other) PMID:26130711; ctp1-9 (amino_acid_mutation, Not assayed or wild type, Other) PMID:26130711
- hop1 (synaptonemal complex-associated protein hop1): hop1delta (deletion, Other) PMID:20123974
- rec15 (meiotic recombination protein Rec15): rec15delta (deletion, cell growth assay) PMID:8559063
- rep1 (MBF transcription factor activator Rep1): rec16-125 (unknown, Not assayed or wild type, Other) PMID:9136000; rec16-125 (unknown, Not assayed or wild type, Other) PMID:9671035; rep1::ura4 (disruption, Not assayed or wild type, Other) PMID:9671035
- dmc1 (RecA family recombinase DMC1): dmc1delta (deletion, cell growth assay) PMID:25414342; dmc1delta (deletion, Other) PMID:15210864
- ssm4 (dynactin microtubule-binding subunit, p150-Glued Ssm4): ssm4delta (deletion, microscopy) PMID:15509865
- hhp2 (serine/threonine protein kinase (CK1 family) Hhp2): hhp2delta (deletion, Other) PMID:25993311
- rec11 (meiotic cohesin complex STAG protein Rec11): rec11delta (deletion, Other) PMID:16043696; rec11-111 (unknown, Not assayed or wild type, Other) PMID:9076725; rec11-111 (unknown, Not assayed or wild type, cell growth assay) PMID:2806887
- sws1 (SWIM domain-containing Srs2-interacting protein 1): sws1delta (deletion, reporter gene assay) PMID:25414342
- hhp1 (serine/threonine protein kinase (CK1 family) Hhp1): hhp1delta (deletion, Other) PMID:25993311
- rad55 (DNA recombination mediator, RecA family ATPase Rad55/Rhp55): rad55delta (deletion, reporter gene assay) PMID:25414342
- tht2 (karyogamy protein Tht2): tht2delta (deletion, cell growth assay) PMID:16303567
- mus81 (Holliday junction resolvase subunit Mus81): mus81-TATA (amino_acid_mutation, Not assayed or wild type, Other) PMID:21084840; mus81-9myc (fusion_or_chimera, Not assayed or wild type, Other) PMID:21084840
- taz1 (telomere length regulator): taz1delta (deletion, cell growth assay) PMID:9572143
- rec24 (meiotic recombination protein Rec24): rec24delta (deletion, cell growth assay) PMID:16303567
- rec8 (meiotic cohesin complex kleisin subunit Rec8): rec8-115 (unknown, Not assayed or wild type, cell growth assay) PMID:2806887; rec8delta (deletion, Other) PMID:16043696; rec8-110 (unknown, Not assayed or wild type, cell growth assay) PMID:10207075; 1 more
- rlp1 (RecA family ATPase Rlp1): rlp1delta (deletion, reporter gene assay) PMID:25414342
- bqt1 (bouquet formation protein Bqt1): bqt1delta (deletion, cell growth assay) PMID:16303567
- rec25 (meiotic recombination protein Rec25): rec25delta (deletion, cell growth assay) PMID:16303567; rec25delta (deletion, reporter gene assay) PMID:28469148; rec25-237 (amino_acid_mutation, Not assayed or wild type, reporter gene assay) PMID:28469148; 3 more
- crs1 (cyclin Crs1): crs1delta (deletion, reporter gene assay) PMID:30640914
